RT11284
Homo sapiens, Harmonizome dataset CCLE Cell Line Gene CNV Profiles

Set type: cell line
Association: gene-cell line associations by copy number variation of gene across cell lines
Measurement: copy number variation by microarray

High copy number (365):
MICAL2 PARVA TACC3 FGFR3 DKK3 USP47 TJP2 SLC2A9 PTPRT CEP170 MIR3138 LINC02693 CADM2 WDR1 GABRA4 COX7B2 COMMD8 MIR548I2 DRD5 ZNF518B TAPT1-AS1 ZBED11 TAPT1 LINC01085 FGFBP2
FGFBP1 FBXL5 HSP90AB2P C1QTNF7 BST1 CLNK QDPR CLRN2 CD38 MIR572 HS3ST1 ATP10D DCAF16 NCAPG MED28 FAM184B NKX3-2 LINC01096 LINC01097 MIR5091 CC2D2A CPEB2-DT CPEB2 LCORL CNGA1
NIPAL1 TXK PHOX2B RAB28 PDS5A LDB2 PROM1 GABRB1 SLC10A4 NFXL1 CORIN ZAR1 DTHD1 GABRG1 BOD1L1 SMIM14 UGDH-AS1 LOC401127 UGDH PTTG2 LOC344967 SLAIN2 SHISA3 LIAS RPL9
ARAP2 TMEM156 MIR574 KLHL5 FAM114A1 GABRA2 PGCKA1 DHX15 PGM2 RELL1 TBC1D1 LIMCH1 MIR4802 UBE2K BEND4 WDR19 MIR4798 KLB LGI2 GRXCR1 SEPSECS RFC1 SEPSECS-DT CCDC149 DCAF4L1
SLC30A9 TMEM33 KLF3-AS1 KLF3 TLR1 TLR6 TLR10 MIR573 LOC100505912 MIR4275 UCHL1 CHRNA9 RHOH HTRA3 OCIAD1 GUF1 GNPDA2 PPARGC1A N4BP2 GRPEL1 FLJ36777 LOC100129931 CFAP184 TADA2B MIR4454
TBC1D19 STIM2 SMIM20 YIPF7 SOD3 TBC1D14 AFAP1-AS1 AFAP1 LAP3 SLIT2-IT1 ATP8A1 PI4K2B KRTAP19-1 KRTAP19-4 KRTAP19-5 KRTAP19-3 KRTAP19-2 KRTAP13-3 KRTAP15-1 KRTAP13-4 PSAPL1 KCNIP4-IT1 LINC00515 MIR155 MIR155HG
MIR4801 NWD2 KRT17P5 ATP5PF JAM2 GABPA PAXBP1-AS1 LINC01548 EPCIP EPCIP-AS1 CFAP298 SH3TC1 GRIK1-AS1 OCIAD2 TCP10L GPR78 NSUN7 GBA3 ADGRA3 ACOX3 TRMT44 CCKAR KRTAP13-1 RBPJ KRTAP13-2
KRTAP27-1 MIR4327 KRTAP23-1 KRTAP26-1 KRTAP25-1 LINC00307 KRTAP24-1 CLDN8 ANAPC4 LINC00317 SEL1L3 LINC00320 RBM47 MIR378D1 LINC01587 EVC2 MSX1 CYTL1 LINC00308 KRTAP22-1 KRTAP6-3 KRTAP22-2 KRTAP20-1 KRTAP20-4 KRTAP6-1
KRTAP6-2 KRTAP21-3 KRTAP20-2 KRTAP20-3 KRTAP19-7 KRTAP19-6 HMX1 LOC650293 NSG1 LINC00310 KRTAP21-1 KRTAP21-2 KRTAP11-1 LOC285484 WFS1 JAKMIP1 KRTAP8-1 LINC00158 KRTAP7-1 STX18 APP LOC100133461 PACRGL ABLIM2 LYAR
TMEM128 ZBTB49 OLIG2 DONSON MIR218-1 OLIG1 SYNJ1 PAXBP1 EVC LOC339622 KRTAP19-8 EVPLL CLIC6 LINC00160 CPZ BLOC1S4 MRFAP1L1 S100P LOC93622 MRFAP1 MAN2B2 LINC01426 MRAP STX18-AS1 ZCCHC4
SLC34A2 CLDN17 ADRA2C IL10RB-DT IFNAR2 CWH43 SLC5A3 LINC00649 MRPS6 MIR4274 LINC00159 GRIK1-AS2 MIS18A OTOP1 SOD1 TMPRSS15 CRYZL1 RUNX1-IT1 LINC00161 APBB2 KCNE2 SMIM11 EVA1C IFNGR2 GART
SNORA80A URB1 URB1-DT SON RCAN1 FRYL DSCAM-IT1 LINC00323 DSCAM-AS1 CFAP99 CRMP1 SCAF4 LINC00113 ATP5PO MIR4760 LINC00189 BACH1 ADAMTS1 KCNE1 PPP2R2C KIAA0232 LINC03147 RNF4 MIR4759 ADAMTS5
LRPAP1 MRPL39 GRIK1 IFNAR1 SLC75A1 ADD1 NOP14-AS1 NOP14 HTT-AS HEMK2 GRK4 DNAJC28 TMEM50B PLAC4 MIR3197 CYYR1 FAM3B MX2 MX1 BACE2 USP16 CCT8 MAP3K7CL LTN1 RWDD2B
MIR4800 MXD4 HAUS3 ZFYVE28 MIR802 TNIP2 LINC00314 HGFAC USP17L20 USP17L27 USP17L26 USP17L29 USP17L25 USP17L30 USP17L24 USP17L5 USP17L15 USP17L13 USP17L6P USP17L11 USP17L10 USP17L18 USP17L21 USP17L22 USP17L28
USP17L9P USP17L12 USP17L19 USP17L17 LINC00955 RIPK4 FAM86EP C21orf91 ITSN1 LINC00479 LINC00111 LINC00112 KCTD8 PRDM15 CHODL

Low copy number (719):
PPM1K, GLT8D1, SRCIN1, NR3C2, GNL3, GAS7, ARHGEF10, ADRA1A, ITIH1, MTMR1, SLC2A1, GBP6, PSIP1, GPR50, MIR4330, NETO1, HMGB3, MDFI, ADCYAP1R1, CCDC171, MAML3, CD99L2, NAA16, MIR3183, NDUFA10,
LOC284395, MIR4673, LINC00886, CORO2A, HIRA, SERHL2, RRP7BP, HSPB7, CLCNKA, HRH2, FREM1, FAM86DP, SEMA5A, RPTOR, LDC1P, MGST2, PDE8B, LOC150776, NTM, CSMD1, MIR3667HG, ALOX15, PDE10A, ABCB11, ATP1A4,
GLYATL2, GLYAT, ZNF385B, C4orf51, MMAA, ATP2C2, NOTCH1, DCUN1D4, SGCB, SPATA18, LRRC66, LEPROT, LINC01095, LSM6, SPP1, CNTF, ZFP91, ZFP91-CNTF, SRD5A3-AS1, SRD5A3, LEPR, UBA6-DT, GNRHR, UBA6, TMPRSS11A,
POU4F2, LOC100507600, FAM131C, TBC1D16, USP46, LNX1-AS1, XKR4, YTHDC1, PKD2, FLNA, OR5B12, OR5B2, OR5B21, LPXN, CXCR4, DARS1, HSP90AB3P, GC, TMEM165, SWAP70, LOC440028, PDCL2, RASL11B, EPHA5-AS1, OR5B17,
OR5B3, STAP1, NMU, TMPRSS11B, TMPRSS11BNL, FTLP10, TMPRSS11GP, AMBN, KIF5C, SMAD1, UGT2B4, CMIP, LCT, MCM6, MIR128-1, IBSP, DMP1, NUDT9, FDCSP, ODAM, YY1P2, RPL21P44, HSD17B11, SMARCA2, CLOCK,
MUC7, CXCL1, LOC728040, CXCL6, CXCL5, PF4, PPBP, ALB, SBF2-AS1, MIR4485, MTRNR2L8, MIR4449, SNORA26, DANCR, AFP, CXCL8, ADM, NKX6-1, ERVMER34-1, LINC01618, RNU6-35P, DCK, CXCL3, PPBPP2, WDFY3-AS2,
TECRL, TMPRSS11D, LOC441025, UTP3, JCHAIN, ENAM, EPC2, TTC29, SULT1B1, UBXN4, MEPE, CABS1, CEP135, DSPP, SPARCL1, CSN2, CSN1S1, HTN3, PRR27, CSN1S2BP, HTN1, STATH, NXPH2, LNX1-AS2, FIP1L1,
CHIC2, C11orf16, SCUBE2, MIR5691, NRIP3, KRT8P41, TMEM9B, KLHL8, HSD17B13, WEE1, GK2, NAA11, CRACD, ASCL3, OPRPN, PF4V1, COX18, ZBED5-AS1, SNORD97, EIF4G2, ZBED5, RNF141, LYVE1, EPGN, CDS1,
GRSF1, CXCL2, CENPC, AREG, LINC01061, MIR4299, KSR2, USP38, PABPC1P2, AKIP1, TRIM66, RPL27A, SNORA3B, SNORA3A, SULT1E1, PDGFRA, MIR1973, CSN1S2AP, ZNF804B, GSX2, SOWAHB, UGT8, MIR577, MIR5705, ZNF143,
LOC644656, SNHG8, SNORA24, NDST3, CXCL10, CXCL9, CDKL2, PPEF2, PPAT, SDAD1, PAICS, NAAA, AASDH, ARL9, SLC4A4, CXCL11, MIR4451, TRAM1L1, PAQR3, KYNU, BMP2K, POLR2B, NOA1, SPINK2, CSNK2A3,
AFM, RIC3, CTR9, BTC, PP12613, ANXA5, SMIM43, EREG, CLCNKB, CYB5R2, RBMXL2, ZNF214, OR10A2, OR10A4, OR2D2, OR2D3, OR10A6, NLRP10, THAP6, RCHY1, ODAPH, ART3, EIF3F, STBD1, NUP54,
AIFM3, SCARB2, SPOPL, EXOC1, MIR3147, IPO7, CCNG2, SNORA23, MRPL1, RHOG, PGAP2, ZEB2-AS1, WDFY3, NLRP14, METTL14, CEP170P1, PRDM8, USO1, KDR, REST, IRAG1-AS1, RASSF6, LOC645513, ANXA3, KRTAP5-2,
DUSP8, KRTAP5-1, KRTAP5-4, KRTAP5-AS1, HSPA4L, PLK4, INTU, SLC25A31, ANKRD50, ARLN, FABP2, MYOZ2, PARM1, EXOSC9, CCNA2, C4orf33, DENND5A, CCKBR, OVCH2, CAVIN3, SMPD1, APBB1, CNGA4, OR7E12P, MRGPRG-AS1,
MRGPRE, MRGPRG, ZNF195, OR10A3, OR5P3, LOC100506746, FAT4, MIR2054, C4orf36, SYT14P1, SLC10A6, OR2AG1, OR6A2, EDNRA, PRMT9, LOC100506082, OR10A5, STK33, CHRNA10, NUP98, ART1, MOB1B, CD300C, MIR4450, ASCL2,
TSPAN32, TSSC4, TRPM5, C11orf21, CD81, TH, INS, MIR4686, HNMT, JADE1, KCNQ1DN, GVINP1, MRPL17, PIGY, HERC5, HERC6, PYURF, LOC644145, ENOPH1, HNRNPDL, TMEM150C, LINC00575, HPSE, COQ2, LNX1,
BMP3, NUDT6, CCNI, SEPTIN11, IL15, NOAZFP, RASGEF1B, MIR4687, CNOT6L, ZEB2, PRSS12, LINC01216, FAM13A-AS1, NAP1L5, TRIM6, TRIM6-TRIM34, OR52N2, OR52E6, TRIM5, TRIM34, LINC00989, AMTN, NPFFR2, PCAT4, ABHD18,
MFSD8, G3BP2, FGF2, FGF5, CSN3, KRTAP5-5, IFITM10, CTSD, HHIP, HHIP-AS1, KRTAP5-3, OR52K1, TRIM21, OR51D1, TRIM68, OR52I1, OR52I2, OR51E2, HOPX, NPY2R, TUB, SPRY1, OR2AG2, OR51F1, OR52W1,
C11orf42, FHIP1B, ILK, TIMM10B, ARFIP2, TRIM3, RRP8, TSSC2, GAR1, OR52B2, OR56A1, OR56A4, OR52B4, LOC550113, ART5, RRM1, ACVR2A, CETN4P, IL21, BBS12, LINC01091, TMEM184C, MIR548T, OSTC, AMPD3,
THAP7, LZTR1, IGF2, IGF2-AS, INS-IGF2, MIR483, IL2, SLC10A7, TPP1, DCHS1, TAF10, HDAC4, MAD2L1, OR52E4, PLAC8, OR56A5, OR56A3, EPHA5, PLRG1, FGG, FGA, MIR575, ADARB2, OR51E1, COL23A1,
ELMOD2, UCP1, CLGN, PRKG2, PPP3CA-DT, OR52B6, OR51I1, OR51B4, OR51B6, OR51M1, OR51B2, UBQLNL, OR52H1, UBQLN3, OR52N4, OR52D1, DAPP1, LOC256880, H2AZ1, DNAJB14, DDIT4L, LAMTOR3, OR56B1, BBS7, ORC4,
SPMAP2L, LINC01094, UGT2A2, RUFY3, RRH, ANTXR2, LMO1, KRTAP5-6, FAM99B, MIR4799, MRPS18C, HELQ, ABRAXAS1, GPAT3, MIR4298, TNNT3, MAP9, OR52K2, OR52M1, ETNPPL, USP53, SNORD73A, GYPA, HLA-J, TNIP3,
CARS1, SLC67A1-AS, NAP1L4, CDKN1C, SLC67A1, SNORA54, PHLDA2, HPX, OR51T1, OR51F2, OR51S1, OR52R1, CFI, OR56B4, ADH7, MTTP, GPRIN3, TRMT10A, C4orf17, TIGD2, FAHD2B, SGMS2, CYP2U1, OR51G1, OR51G2,
NPNT, MIR3684, TNNI2, SYT8, LSP1, EIF4E, PRSS48, METAP1, PCDH18, FAM47E-STBD1, SFRP2, TLR2, RNF175, RPL34, KCNQ1OT1, BLTP1, MIR1324, PRDM5, ANKRD17, CISD2, COPS4, PDE5A, SEC31A, AIMP1, THAP9,
THAP9-AS1, FGB, LRAT, RBM46, OR52L1, PITX2, ENPEP, ABCE1, HERC3, TBC1D9, SCOC-AS1, SCOC, SLC39A8, CXCL13, TEX41, OR51I2, OR51Q1, MUC6, UGT2A1, TOLLIP, MUC2, TOLLIP-DT, SEC24B-AS1, IGFBP7, LRIT3,
FAM99A, C11orf40, MTHFD2L, LEF1-AS1, RPS3A, PGRMC2, OR52J3, OR52E2, MMP26, OR51L1, SMARCA5, GUSBP5, TMPRSS11F, ADH1B, HADH, ADH1A, BDH2, ADH4, ADH5, PCNAP1, HBB, HBBP1, HBD, OR52A1, OR52A5,
HBE1, SH3D19, SMR3A, RNU6-33P, RNU6-34P, ADAD1, TDO2, ASIC5, GUCY1B1, GIMD1, ZNF385D, FAM241A, AP1AR, TIFA, SHROOM3, NDST4, ANXA2P1, PNPLA4, MIR1243, MUC5B, SMR3B, LARP1B, ARSJ, BRSK2, OTUD4,
GATD1, MRPL23, LOC171391, CHID1, TSPAN4, RPLP2, POLR2L, SNORA52, CEND1, SLC25A22, PIDD1, AP2A2, SIGIRR, PKP3, CENPE, ZNF827, PPFIBP2, PLA2G12A, CASP6, DNHD1, INTS12, AFF1, EPS8L2, PAPSS1, NEUROG2,
TIGD4, ADH6, OR51V1, HBG1, R3HDM1, FAM47E, SLC9B2, SLC9B1, SNCA-AS1, MMRN1, LINC00616, SLC7A11-AS1, ANAPC10, RASSF7, HRAS, LMNTD2, LRRC56, TMEM41B, QTMAN, MORN3, TRIM22, SEC24B, MIR302D, MIR367, MIR302A,
MIR302C, MIR302B, LARP7, SYNPO2, MANBA, PNPLA2, CRACR2B, CD151, ARHGAP15, IRAG1, MCF2L, OLFML1, TACR3, NDNF, SH3BP4, MND1, NLRP6, TRIM2, LOC100507053
